ammonia assimilation cycle
Mus musculus, Gene Ontology annotations

The pathway by which ammonia is processed and incorporated into a cell. In an energy-rich (glucose-containing), nitrogen-poor environment, glutamine synthetase and glutamate synthase form an ammonia assimilatory cycle, in which ammonia is incorporated into L-glutamate to form L-glutamine, which then combines with alpha-ketoglutarate to regenerate L-glutamate. This ATP-dependent cycle is essential for nitrogen-limited growth and for steady-state growth with some sources of nitrogen.

Identifier: GO:0019676
Synonyms: glutamate metabolic process via glutamine and ammonia; glutamate metabolism via glutamine and ammonia
Parent terms: is a glutamate metabolic process; is a L-glutamine metabolic process; is a nitrogen utilization
Aspect: biological process
Evidence codes: IMP mutant phenotype; ISO sequence orthology

Genes annotated directly (2):
- Asl (argininosuccinate lyase): acts upstream of or within, IMP PMID:12559843
- Glul (glutamate-ammonia ligase): involved in, ISO
